# ALPL-related autosomal dominant hypophosphatasia

Organism: Homo sapiens
Source: GenCC gene-disease validity submissions

Genes (1):
- ALPL (alkaline phosphatase, biomineralization associated): definitive (autosomal dominant, ClinGen) PMID:10690885 PMID:19500388

Identifier: MONDO:0100608
